# blepharophimosis, ptosis, and epicanthus inversus syndrome

Organism: Rattus norvegicus
Source: Rat Genome Database disease ontology annotations
Evidence codes: ISO sequence orthology; ISS sequence or structural similarity

A syndrome characterized by blepharophimosis, ptosis, epicanthus inversus, and telecanthus with (type I) or without (premature ovarian failure) that has material basis in heterozygous or rarely homozygous mutation in the FOXL2 gene on chromosome 3q22.3.

Genes annotated directly (1):
- Foxl2 (forkhead box L2): ISO from CTD; ISO from OMIM; ISO PMID:11175783; 3 more

Identifier: DOID:14778
Synonyms: blepharophimosis, ptosis, and epicanthus inversus; blepharophimosis-ptosis-epicanthus inversus syndrome; blepharophimosis syndrome; BPES
Parent terms: is a autosomal genetic disease; is a blepharophimosis; is a Duane retraction syndrome; is a Urogenital Abnormalities; is a Skin Abnormalities
Child terms with annotated genes: Blepharophimosis Syndrome Type 1 (1); Blepharophimosis Syndrome Type 2 (1)
